# choreoathetosis

Organism: Homo sapiens
Source: Harmonizome dataset HPO Gene-Disease Associations
Set type: phenotype
Association: gene-phenotype associations by mapping disease genes to disease phenotypes
Measurement: association by data aggregation

Involuntary movements characterized by both athetosis (inability to sustain muscles in a fixed position) and chorea (widespread jerky arrhythmic movements). (Human Phenotype Ontology, HP_0001266)

Genes (39):
- SUOX (sulfite oxidase)
- AP1S2 (adaptor related protein complex 1 subunit sigma 2)
- PNKD (PNKD metallo-beta-lactamase domain containing)
- DDC (dopa decarboxylase)
- PRRT2 (proline rich transmembrane protein 2)
- DCAF17 (DDB1 and CUL4 associated factor 17)
- GCDH (glutaryl-CoA dehydrogenase)
- ATM (ATM serine/threonine kinase)
- SLC2A1 (solute carrier family 2 member 1)
- FBXL4 (F-box and leucine rich repeat protein 4)
- NKX2-1 (NK2 homeobox 1)
- ARX (aristaless related homeobox)
- PANK2 (pantothenate kinase 2)
- ATP1A3 (ATPase Na+/K+ transporting subunit alpha 3)
- XPA (XPA, DNA damage recognition and repair factor)
- FTL (ferritin light chain)
- ERCC2 (ERCC excision repair 2, TFIIH core complex helicase subunit)
- ATN1 (atrophin 1)
- QDPR (quinoid dihydropteridine reductase)
- ATP1A2 (ATPase Na+/K+ transporting subunit alpha 2)
- ERCC6 (ERCC excision repair 6, chromatin remodeling factor)
- VPS13A (vacuolar protein sorting 13 homolog A)
- SPR (sepiapterin reductase)
- PTS (6-pyruvoyltetrahydropterin synthase)
- HPRT1 (hypoxanthine phosphoribosyltransferase 1)
- GJC2 (gap junction protein gamma 2)
- MECP2 (methyl-CpG binding protein 2)
- ST3GAL5 (ST3 beta-galactoside alpha-2,3-sialyltransferase 5)
- GCH1 (GTP cyclohydrolase 1)
- TUBB4A (tubulin beta 4A class IVa)
- DLAT (dihydrolipoamide S-acetyltransferase)
- HSD17B10 (hydroxysteroid 17-beta dehydrogenase 10)
- PDHA1 (pyruvate dehydrogenase E1 subunit alpha 1)
- PLP1 (proteolipid protein 1)
- PNPT1 (polyribonucleotide nucleotidyltransferase 1)
- HSPD1 (heat shock protein family D (Hsp60) member 1)
- NUP62 (nucleoporin 62)
- PIGN (phosphatidylinositol glycan anchor biosynthesis class N)
- APTX (aprataxin)

Link: http://compbio.charite.de/hpoweb/showterm?id=HP:0001266
